Zfpm1 (zinc finger protein, multitype 1)
Mus musculus, TransmiR v3, ChIP-seq

Level 1: binding at a predicted promoter (8):
- mmu-mir-101c
- mmu-mir-155
- mmu-mir-1945
- mmu-mir-2136
- mmu-mir-6236
- mmu-mir-7007
- mmu-mir-7656
- mmu-mir-8119

Level 2: binding at a promoter supported by high-throughput data (3):
- mmu-mir-7068
- mmu-mir-6952
- mmu-mir-7024
